# CREB3

Organism: Homo sapiens
Source: Harmonizome dataset JASPAR Predicted Human Transcription Factor Targets 2025
Set type: transcription factor
Association: target gene-transcription factor associations predicted using known transcription factor binding site motifs
Measurement: association by computational motif search

cAMP responsive element binding protein 3. This gene encodes a transcription factor that is a member of the leucine zipper family of DNA binding proteins. This protein binds to the cAMP-response element and regulates cell proliferation. The protein interacts with host cell factor C1, which also associates with the herpes simplex virus (HSV) protein VP16 that induces transcription of HSV immediate-early genes. This protein and VP16 both bind to the same site on host cell factor C1. It is thought that the interaction between this protein and host cell factor C1 plays a role in the establishment of latency during HSV infection. This protein also plays a role in leukocyte migration, tumor suppression, and endoplasmic reticulum stress-associated protein degradation. Additional transcript variants have been identified, but their biological validity has not been determined.[provided by RefSeq, Nov 2009] (NCBI Entrez Gene Database, 10488)

Genes (2500):
H3C7, ASMTL, MIA3, PLD6, MAPK3, CCNI, MYDGF, ETF1, H4C15, SLC39A13-AS1, MX1, PRPS1L1, CHMP4B, PMP22, FGFRL1, CCDC34, SOAT1, CNOT6, UBXN6, TSPY10, DPEP2, MMAB, MTDH, COLEC11, LCN1,
ACSM1, TPST1, RAD21L1, FASTKD4, MYO1E, PRKCSH, LAMTOR5, LRRC42, CMC2, ZNF799, NCAPH2, TMEM87B, KYAT1, CT45A8, MAT2A, ZNF701, OXNAD1, GOLGA8B, SIRT1, KDELR2, SRSF1, RORA, JMJD6, RNF138, NAPSA,
TRIM37, MRPL41, ERN1, LRRN2, DDX56, LYAR, ZBTB49, RRP1B, RO60, SHCBP1, FAM114A2, MFAP3, ADAMTS13, POLR3H, FLII, COA7, GDNF, RNASE3, GALNS, ADAMTS17, ZP4, KMT5B, TNFSF4, TRA2A, BCL11B,
MAP3K2, CORO2B, RNASEK, FZR1, MOGS, NXN, DNAJC27, CERS6, CDON, SYNE4, TXNDC11, LIMK1, APLNR, IRF6, PPP2R3C, NUP210L, IFT25, RNPS1, WFIKKN1, GPR3, WIPI1, WDR81, SULT4A1, IL34, KDM1B,
TPMT, SNAI1, ADGRG5, LMBR1, PUM1, TSPYL5, AMZ2, RPS3, TRIM50, FKBP6, WDR37, IL15RA, ASXL2, CCM2, ZFP82, TRIM74, ZNF443, MTCH1, HEATR1, TEX30, LRRC37B, TEX10, POLD4, RNF216, SPINK2,
DGKQ, IDUA, TVP23C-CDRT4, ATP9B, DSN1, LIN52, CRYBB1, TSPAN13, SIRT2, IFNAR2, TKTL2, ANKUB1, PIAS3, ARFGEF2, TMEM8B, SNCAIP, PPP2R3B, PUS7L, DPH3, HOOK1, GEMIN5, H3C13, DUSP12, TEX54, IKZF2,
TRMT2A, H2AC11, LRIG3, NDUFA1, RNF113A, APOA4, CLCN3, NEK1, HACL2, METTL23, TMEM187, KIF15, VPS50, CUTA, WNT1, KANTR, RNF123, DONSON, PDZD11, CYFIP2, FUT3, DOK7, GRK4, ZNF12, CD164,
COL1A2, GTF2F1, RETN, FAM107B, SRP19, CYP51A1, KLHL31, DNPH1, MAGEA3, MYBPC3, MZB1, SUMO2, TRIP12, FBXO44, MAGOHB, LIMCH1, KCNMB3, SSX4B, TRMT10A, MTTP, IL9R, EME1, PROC, SGO2, LRIF1,
VWA1, BPNT1, CD47, ZNF860, AFF1, SPG21, KAT8, SIMC1, GABRA1, YIPF2, TIMM29, PLSCR3, SLC25A13, MYD88, RGS6, KIF25, SLC1A6, RRAGB, PHLDB3, MVK, HAO2, PSMG1, ZNF367, BTBD9, PPT1,
LILRA4, ANKRD30BL, ZIM3, BCAR1, RIMKLA, SMIM10L2B, FXYD1, ARL6IP1, PRAMEF26, NPC1, R3HDM2, LOC124905743, EIF2A, IRF3, YTHDC1, UXT, ATP4B, CCNJL, LGALS9C, STK4, LTN1, PKN3, CLEC2L, COMTD1, TERB1,
TTC4, CD70, ANKFY1, CERS4, TAF2, PRKACB, LCAT, NAXD, PCDH10, MUS81, HIRIP3, IKBKG, H1-2, COL4A4, COL4A3, KCNJ8, IGFL1, LRRC37A3, CHMP6, ADRA1B, NUF2, FRMPD4, GNG4, GRM8, POLR3A,
TMEM219, ANKRD33, PACS2, ZBED6, ZC3H11A, SMG1, CCDC169-SOHLH2, EXTL2, SLC30A7, BAX, CCDC175, RCAN1, ZNF816-ZNF321P, ZNF816, OCM, SLTM, PRNP, SPEM2, NUP188, DOLK, ANKRD42-DT, FAF1, CTC1, ZNF550, RFPL3,
TBX10, EMC10, MARCHF6, VPS37B, HMGXB4, HEPACAM, ZNF846, NANOS2, DDHD1, SH3GL2, TRADD, NFU1, MBLAC2, CDC27, ZNF275, MYL7, GIGYF1, MAP3K10, NR1D2, SH2B3, SH3GLB1, GLYR1, BPTF, GATA1, TMEM169,
ERAP1, RGCC, LSM5, AVL9, BPIFA2, CBX6, BECN2, PTPRN2, ITM2A, DCPH1, TAF1, PRDX5, NADK, SEC16A, TMEM218, FAM81A, TCEAL8, PRPH2, RGPD4, SLC47A2, FMR1NB, GOLGA8H, AKR1C1, CENPS-CORT, APOBEC3H,
ZNF679, TNFRSF14, STMN1, HAGH, LATS2, PRSS51, DCDC2C, TRIM4, CCDC187, NAGPA, ADNP2, ZNF808, PERM1, PLIN2, EHBP1L1, SLC30A10, RPSA2, TUG1, NUAK2, MTMR12, AQP6, FAM90A1, H2BC4, KRT27, PFDN6,
HIP1, KLHL28, RHBDD3, EWSR1, SLC7A8, HIGD2A, NOP16, PDE7B, ZNF212, SPACA5, USP17L7, PIP5K1A, ASH2L, EMILIN1, TP53I13, RGPD1, TAF10, GRAMD2B, RNF7, FOXA1, HABP2, KANSL3, FER1L5, DNAJC22, PRR20G,
MAP3K12, TM2D3, DPEP2NB, IDI1, MEI1, SMIM38, SPIB, DCBLD2, APBA1, ALG1, LGALS3, HECA, FAM174C, RPS20, VCPKMT, DUOXA1, GPX3, TM9SF2, CARNS1, SMPD3, FAM131C, EIF2D, NDUFAB1, TACR2, EIF4ENIF1,
ANKRD36B, WNT6, NT5DC4, CDK5RAP3, POLE2, SERPINB7, GOLGA6C, GMIP, NPPA, BMP2, NPIPA8, TGM1, ACP5, DSPP, DCBLD1, MEPCE, TMEM276-ZFTRAF1, RLIM, LAMTOR3, SRRM5, RPF1, H2AC4, GGTLC1, SAP130, TIGD5,
DNAH1, ZNF146, CDC42EP1, ZNF768, DNM1, TCFL5, LNX1, FMO5, TSTD1, LOC102724652, NEB, MAGEA9B, PLXNB3, SLC39A11, RPS3A, PACRGL, ALDH3B2, H2BK1, SNRPC, NCCRP1, MBD5, MTHFD1L, RAB40C, CDIP1, SS18L2,
RFC4, STON1-GTF2A1L, MAP1LC3B, NLRX1, FAM236C, ATP1B3, CSRP1, HMBS, CT45A7, ANKRD34B, UBE2QL1, NDUFS2, MAPK6, DHX40, PCNX4, RPL37, MACROH2A1, PRSS48, RBMXL3, PUS10, PTPN23, MCHR2, CATSPER2, EEF2, FN3K,
ESYT2, ROPN1, TRIM55, BRSK2, HOMER1, SLC44A4, STX5, STK31, RNF166, CTU2, ANKRD9, TRIM46, USP14, SLC8B1, SLC67A1, POT1, RPN1, SCFD1, SGMS2, HAUS2, LRRC57, PCNT, FABP3, TNNI2, IL17D,
PPAN-P2RY11, UBE2H, ITSN2, CEACAM19, SH2B2, CHP2, FAM222A, TMEM86B, SCAMP2, MAGEC3, WDR6, RIN1, PNMA6A, UBE2L3, KAT5, SNX22, MS4A18, ZGPAT, FAM13B, ACAD9, ZNF687, IRAK4, LONP1, KLHL13, ZC3H18,
SYT13, ALYREF, EDF1, BHLHE40, KCNH6, NFKBIB, RNF186, FAM120A, CWC25, PLA2G4F, PYGL, EPDR1, TFPT, ADIPOR1, DERL3, CLCN7, ZNF791, MAGEA9, RALA, B3GALT2, TRIM5, OR56A3, PNPLA4, SGK3, KIAA1143,
CORO1C, LCMT2, MAPDA, HAPSTR1, LORICRIN, GAA, NUP50, MPP3, BSDC1, PEMT, MMP23B, OCRL, FASN, FOXD1, SLC9C1, MAP2K2, KCTD7, UMOD, LRRC59, BLOC1S2, ADGRG3, INS-IGF2, INS, CD247, HIGD1C,
DVL2, EPCAM, KIF4A, PABIR1, ERCC6L, VCX2, VCX3A, GUCA1ANB-GUCA1A, HARBI1, ATG13, METTL26, BPY2C, TFDP3, PTGES2, TM4SF5, SCAI, GATB, ACOX1, UBE2D3, DLX2, CNNM2, UBA6, ELF4, DELE1, PRR23E,
MRPL13, MBTD1, ING3, MAP3K14, ENTPD4, RAB31, ACKR1, TCEAL5, RAB39A, HNRNPA0, SEC14L1, BCL2L13, TLCD5, VPS16, KRTAP2-2, POU6F1, PPP2R2B, KNSTRN, GAREM2, SF3B1, PLOD3, CALU, MTM1, TBC1D13, ZFR2,
TUBB, WSB1, PPM1K, SCP2D1, ZRANB3, CMSS1, SMAP1, SLC44A1, TBC1D26, PMS1, ORMDL1, SMARCD1, LY6E, FTMT, PI4KA, CYTH4, PLPP6, CRHBP, MORN3, SLC6A12, RAB11FIP5, SRGAP2, REM1, STAM, TCERG1L,
FIGNL2, DAND5, ITGA11, ZNF880, P2RY4, PRKAR1B, TPTE2, PDCD1, MMP1, SRRM3, CLEC18C, APOL2, NTN4, NUDT7, PPIAP39, RIOK3, NGB, ISY1-RAB43, URB1, UBALD1, APOL4, XRRA1, SPCS2, SCARA3, GPR152,
ATXN7L2, NAT9, CYB5B, NCOA3, LZTS1, RNASEH1, PYDC1, CCDC160, MMP21, CEP63, DPF2, CLCF1, EIF4E, HEATR6, OR8D1, NTPCR, RFX5, UGGT2, RREB1, CTBP1, SURF6, SHCBP1L, CCDC197, FBXL18, HDAC5,
AREG, ZPBP2, GMNN, FTL, PI16, MAN2A1, TEDC2, HEYL, PNKP, EGFL7, RNF223, LILRA6, IP6K3, AP1S1, DUSP13B, NHP2, IPO13, ATAD1, EDC3, WIPF3, STX12, PLCD3, ENTHD1, VASH2, SHMT1,
LENG8, CABP5, GLMN, HMGB2, UCHL5, TBC1D17, MYL6, IFT27, SPINK9, FAM174A, NOP14, SPDYE2B, SPDYE1, SPDYE2, MARCHF8, ACD, MAP6D1, POM121C, TUBA3C, RBMY1D, C5, USP18, SPAG4, GPCPD1, WDR13,
AEN, PDE7A, RHEBL1, CACTIN, ST3GAL6, GAD2, SLC19A1, USP9X, MYLK4, RASA4, RASA4B, CARMIL2, SECTM1, DMRT1, CIPC, PRPF38B, SLC25A33, PRXL2C, UBE2M, SENP5, DNAH17, MAEA, CHCHD3, TCIM, GLIS1,
JARID2, OTOS, YWHAG, SIN3B, LRIG1, POLK, MFSD6L, NLRP3, KRTAP10-10, PNPT1, TFAP2E, ATP6V1H, MED18, SLC25A37, OR14L1, RAB11FIP3, UPF3B, TBC1D21, GPR88, USPL1, RAB33B, EIF5AL1, CISH, ZNF761, MFAP4,
PHF3, ELOVL5, MINDY1, PRUNE1, HYOU1, TPR, AHSG, SLC25A23, TOR1AIP1, RABAC1, TMEM116, SUN2, DNAL4, LYSMD3, RNF112, KCNH3, FAM9A, BRAF, RNASE12, SRD5A3, DPEP1, MYL4, AGTPBP1, RP9, BBS9,
TPT1, HOXA10, HOXA10-HOXA9, RLN3, PROS1, ARL13B, SYTL4, UBE4A, SORCS2, DEPDC1B, PPP3CA, SEMA4F, QRICH2, EIF3B, SNX8, DDX3Y, GOLGA6L2, CRIPTO3, RIMOC1, CT47C1, OR2G3, SAXO1, RRAGA, JOSD1, RMND5A,
CLIP3, ACOD1, RBSN, DUSP8, CDC50B, TRIM49, FOXD4L6, PLIN3, ALG2, SEC61B, TMOD3, RBM4B, DUXB, CYLC2, CDCA7L, ABCD1, RMND1, SPATA45, CREBZF, ATG16L2, NHLRC1, NPFF, DGCR6L, SPATA24, DBN1,
EXO5, ABITRAM, NOL8, CENPP, RITA1, PLAC8L1, CLTB, SYT5, ADAT1, MIMS2, ELOVL1, MYO1A, LNPK, PLIN1, NUMA1, LRTOMT, LRRC51, TATDN2, PARP15, OLFM1, TNFRSF10A, CHKA, ATRN, VAC14, FAT1,
IQCF5, RIC8A, BET1L, ATP8A2, PGM1, DPP7, VSIG8, FAM170B, ZC3H3, PCYT1A, ZNF547, CNPY1, SDHAF4, YIF1A, EDN3, SLC9A1, NEMF, PTH1R, PLEK, FEM1C, RPL15, IGF2R, CREBRF, OR2A12, FRMD4A,
ARG2, RARB, VAV3, MOGAT2, MAGEE2, GPNMB, TGFBRAP1, PKN1, POLR3GL, ANKRD34A, VPS11, TANK, SAXO4, SLC22A23, ZNF331, PPP1R2, NUDT1, MRM2, CCNT2, SYNGAP1, ZBTB34, ZDHHC9, INPP5A, LRRN4, PMVK,
WEE2, DENND11, KRT20, NIN, DUSP5, PPP2CA, NMT2, DDX18, LYG2, ARHGAP10, KLHL9, GARIN5A, REV1, SYNRG, SKP1, UBQLN1, FPR1, NOSTRIN, PLA2G12A, MOCS1, MIA, BLCAP, ELAC1, OR6B3, CCDC25,
CEP83, MSANTD3-TMEFF1, GPR68, PTPN7, TELO2, MEP1B, TEX264, JMJD4, DDX28, CDKN2A, MCM7, ST18, LHX9, CDC20B, TMEM210, SLC30A9, ANKLE2, PAQR5, COG1, CDC42EP4, MRPS2, ZBTB14, AMIGO3, IKZF5, WDR83OS,
TCF7L2, EHD4, ZC3H15, POLG2, PNMA8C, ADAM9, TM2D2, ZDHHC6, UPK1A, TAF4B, PXMP2, CYP4F22, LAIR1, PTCHD3, MORC2, NPIPB8, DESI2, BARX1, DCP1A, SEMA3B, COG8, PLEKHD1, CHURC1-FNTB, RPL7, PITPNB,
PPM1F, IRF2BP1, YTHDC2, MZT2B, PGBD5, TOR1AIP2, CENPL, DARS2, ZNF267, CRKL, ZGLP1, EIF4G2, RANBP1, DUSP22, IFT38, DMTN, IMPA1, SDR39U1, ZNF213, TMEM182, SLC67A2, DNAL1, MUC17, GNB1L, NLRC5,
NAGK, HSBP1L1, PCBP3, MAD2L1, LAS1L, WDR46, EIF4EBP3, GOLGA8T, GOLGA8Q, DPPA4, NHERF1, ST8SIA3, GGTLC3, CHRNB1, YBX2, PRPF4, CDC26, KCTD11, PIP4K2C, PPP4R1, FBXO9, MMACHC, IL21, SLC16A10, TYRO3,
PDK2, ALDH2, ZNF112, ARHGAP9, RCBTB2, SIGLEC6, ACADM, ISG15, SOX15, CLEC4C, CDC7, TSR1, SGSM2, ESYT1, ZC3H10, SCO2, SLC25A32, PPP1R9B, PDRG1, OR2C1, ZNF266, SLC52A3, TNFAIP1, IFT20, PPP4R3C,
ADCK5, MYBBP1A, KLHDC3, CD63, HDX, BOD1L2, LMAN2L, MED26, ATG9B, SMPD1, BTBD19, GGACT, ZNF730, ARHGAP20, KIAA1191, RAET1E, TMEM253, LCT, PIK3CA, C1QTNF6, STUB1, SELENBP1, TSR3, GNPTG, RNASET2,
ZNF696, PDE6A, PNMA8B, FMR1, SLC20A1, KIAA1614, ARL2BP, PDCD6IP, SCN3B, CMAS, NHLH1, PNMA5, LARP7, FGF17, CCR9, PLGRKT, SUN5, DDX24, UBR7, IFI27L1, GON7, LRP6, CAPN10, ALKBH5, FAM78A,
PXMP4, FKBP11, PKD1L2, ZNF552, PPP1R1B, CSNK2A3, PLAU, PKIG, KIF27, FAM167B, MICALL2, CHID1, BMP2K, LGALSL, NYAP1, ARHGEF15, NIPAL2, APPBP2, TSR2, YIPF7, PIGG, ZNF721, TTYH2, C1QTNF8, KIF18A,
METTL15, HERC3, NOL7, USP34, NID2, HSD17B13, ZNF804B, ANKRD26, FIZ1, KDM6B, TEX26, ZFYVE26, POLD2, STK16, GLB1L, BCL2L15, CMPK1, TNFAIP2, ATP5MC1, MRLN, FAM220A, SMIM10L3, SCYGR10, MYH16, BLVRA,
CCNYL1B, TMEM62, EPHA6, POGK, CX3CR1, CTAGE8, CTAGE6, PTCH1, VKORC1L1, TUBE1, CD4, SSU72L1, SSU72L4, TYRP1, MRPS26, SERPINB2, POLR1D, FAM53B, CSRP3, CDK2AP2, ILRUN, POGLUT3, MCM6, NIPAL4, CDCA3,
UBE2S, LIPT2, POLD3, PPM1G, IGDCC4, ASAP1, GLI3, STK24, CHAF1A, TMED10, PCDHB11, APOLD1, CLEC1B, CCDC92B, PNPLA5, MYL5, DHX35, ERLEC1, TSPEAR, MAGI1, ANKRD36C, MTLN, LEAP2, H2BW1, HAUS7,
GCC2, ARHGDIA, ZNF674, S100A5, ZNF44, SLC7A7, MRPL52, VSIR, HSD17B4, DCAF11, TNIP2, CDKN2AIP, METRNL, OSBPL8, ICAM4, DAPK3, RNF125, MUC15, PRPF31, CCDC50, RAB25, WDR12, NBEAL1, PRTN3, MAGEA10,
RAB21, CNIH2, FBF1, GK5, STON1, UBR4, PABPC1L2B, PEF1, ING1, HSPH1, UBL4A, KLHL5, TRIM28, ZNF324, ANKRD10, PBX4, ARL6IP5, SPPL2C, EFCAB6, GLIPR2, PCK1, DCTN5, PALB2, FAM228A, DAZ2,
DAZ4, PPP1R3C, DDX47, LRTM1, THAP7, SLC17A9, FMNL1, FBXW10B, HOMER2, RAMAC, VTI1A, ZNF165, TMEM147, RUFY2, CDADC1, NBR1, PPIL1, RNF14, RASAL1, NCBP2, NCBP2AS2, MARCHF3, PTPDC1, SCUBE2, LDAF1,
ZNF24, CCDC15, TEC, TMEM50A, FOXO1, RSRP1, ZNF229, PKD1L1, ITGAD, GRHL3, ALDH18A1, TMEM151A, AZIN2, BRIX1, GPR17, MAN2B2, CYRIB, APBA3, ACTRT2, TBL3, FAM110A, PSMA6, UQCR11, FAM180A, TACR1,
FFAR4, CPAP, RPRD1A, RNF103-CHMP3, SEC22A, MIOX, PHF14, KIF21A, PCIF1, AP5Z1, CCDC88C, MYCBP2, GOLGA6D, GOLGA6B, DRC3, UQCRC2, CDHR1, VKORC1, MRPS34, MAMDC4, PCBP2, MLF2, CXCR6, GPR157, CENPE,
F2R, PINLYP, SSX2IP, GPAT2, TMEM120A, PEAR1, SEMA4B, UBAP2L, TBC1D3I, RSPH3, MUC2, ZNF251, FARSA, MAN2B1, WDR83, RETREG2, GBX1, RPRML, ATP6V1E1, AP4M1, LRRC8B, SRC, MASTL, RCAN2, IRF5,
SLC40A1, KLRG2, E2F4, DXO, CYP1A1, MYH1, STYX, WDR26, CSTB, NLRP2B, BAHD1, EVI5L, MAP3K13, SPRR2D, MIEF2, CTTNBP2, RNF114, STX1B, ZCCHC14, TGFBI, DPP3, TMEM232, RDH5, FGF22, PHOSPHO1,
MVD, NANOS1, LRCH4, IKZF4, ZNF736, CMC4, AKAP8L, ASPSCR1, MTNR1B, NPIPB6, CHRNA2, HSPA6, TMEM196, ATP11C, SLC6A20, SEC31A, THAP9, PRSS41, PDZD8, HS6ST1, SRL, HNRNPUL2, CHD1L, CHST15, ARHGAP22,
MED24, NTN3, MON1B, PTX4, DNAH9, CCDC69, TOP1MT, RELB, INTS5, ALPP, PLA1A, FBXO40, DYNLL2, ZNF257, CCL16, MMEL1, TBC1D25, SDHAF1, NDUFAF1, STAP2, LAMTOR4, LYSMD4, RNASEL, PEX12, ZBTB20,
LRRC8A, ASB7, HNRNPD, VPS4A, TCP11L1, GDF15, TEX44, CLEC17A, LRRC52, MYO10, TEX13A, BCAS3, MCUR1, LCE3D, ATP5MG, KCTD21, ZBTB17, LYPD2, ASB8, PUM2, ABCB4, PSMB4, GOLGA6L9, LATS1, CEP131,
GPN2, MYH11, LMF2, SLC11A1, FSD1L, PPP1R2C, MSANTD2, PRDM2, APH1B, TEX11, HS2ST1, SELENOF, KRTAP5-2, TMEM255B, ANKRD65, LAMA1, ECRG4, SMCO2, ARHGAP30, TP53RK, FRMD8, STXBP1, NIBAN2, S100A14, RIPOR3,
FOXO4, CD8B, TLR5, RUSF1, PRR20E, MIOS, BLOC1S1, UCKL1, IFITM1, KCNU1, PEX11A, WDR93, BRD4, OSGIN1, SMIM29, SPINK7, UGT2B11, GOLGA6L4, SCYL3, ELMO2, LLPH, ITIH1, OTOP2, MAF1, CORO2A,
ZNF529, GRPEL2, SNX10, INF2, CES4A, LUZP1, TLK2, PRAMEF1, CMC1, SRPX, OR1L3, BHMT2, TMIE, ZPR1, EDDM3B, BCAT1, TMEM243, KRT80, ORC4, CPNE1, VSIG2, PDE2A, TOP2A, S100Z, COPS7B,
SCRN1, CAMSAP2, NCR3, PTPN2, USH1G, KCNQ4, DNAJC10, TIPRL, FOXP4, RELL1, OBP2B, SPDYE6, POM121, ZNF714, WNT3A, RGS20, B4GALT4, VPS72, PPP1R3B, FAM181B, IL12RB2, USO1, UBE2T, POMZP3, TM9SF3,
GOLGB1, SSTR3, VPS18, EBNA1BP2, PRKAG1, MED31, KCNK1, NOL4, PMPCB, DAGLB, PTOV1, RTN4, ARMCX6, SMC4, KCNK6, CDV3, CTU1, DHDDS, H2BW2, RRBP1, SLC50A1, PFN3, SERPINI1, PDCD10, ANKRA2,
CYP2C18, SIK3, CDCP2, TXNDC5, ELP3, NHS, XRCC4, TMEM167A, ANKRD36, WHR1, BNIP3L, LPCAT1, SLC18A2, UBE4B, MED28, AGTRAP, VCP, PGAP1, RFTN2, MOB2, MEF2A, SPDYE13, SDE2, IL17RE, PLCB4,
PTPRU, PLXDC1, ATP11A, FBXO45, STARD3NL, IDH3G, APLN, GRIN2B, FOSL2, A1BG, RNF144A, DMAC2, MAB21L1, CCDC149, ADORA2A, MIDEAS, ZNF598, NPW, LRRC14, RECQL4, GMPS, APOC3, NRROS, PIGX, TDRP,
PRMT2, ARHGAP32, CYB5R1, BIRC2, MPPED1, SPOP, TTLL10, YPEL4, MAP2K3, CNN2, HERC5, HDHD5, TXNL1, WDR7, PRRT2, CCDC74B, PSMD3, GPR143, SHROOM2, PRELID1, RAB24, FAM124B, DNAJC3, SLC22A17, HSFX2,
SCOC, HTR1E, TFDP1, TAF1L, SLC25A51, SLC60A2, NCSTN, SNW1, HOXA11, BMPER, PEX13, TOX4, MAP3K9, FOXJ3, S100A9, CLPSL1, CASP4, CSNK1G2, CDT1, HACE1, SLC25A12, METAP1D, UBR2, WARS2, IRGQ,
CYP2W1, SPDL1, E2F3, CNTN1, GAPDHS, THUMPD3, MOSPD3, SHOX, VPS41, MSRB3, BPNT2, MAP2K1, TIPIN, GUK1, TPSG1, GATA5, GOLGA2, PDLIM3, SPAG9, RPS29, LRR1, GIMAP5, KCNAB3, SLC16A3, CPSF7,
SDHAF2, ITGAX, FSD2, CDH12, HDAC6, AKAP8, PRSS23, YTHDF3, SLITRK6, MED15, SHKBP1, TSPAN4, SLC35E3, MARVELD2, ZNF691, VPS53, SLC2A9, SPDYE4, PSMD6, COPA, CDK20, EGLN3, SPTSSA, PARL, PAGR1,
RFX2, ASCC3, RNF17, OR2B11, ATP10D, VPS35, ORC6, MMP3, NFIA, SLC36A4, RCOR2, GFAP, GLCE, NPIPB13, NIPSNAP1, CTSO, KPNB1, PPP2R2C, ZNRF4, SPDYE3, MZF1, ZNF446, SRGN, L3MBTL2, THOC3,
HUS1, PRSS2, TYW2, ITM2B, ADAM32, XPO4, DMRTA2, MEGF10, STAC2, SDK1, PDE4A, SLC35E1, CEBPB, AKAP12, FTHL17, CTNNAL1, TBC1D15, HSPA4L, ATP2C2, GSTA2, CTSF, TMEM130, RTN1, CCT6B, CDH6,
LAX1, GLT8D2, HCFC2, FAM149B1, CLASP2, TBL2, GPD1L, ARL8A, EIF3E, EMC2, ZNF615, SEC62, ZNF140, INHA, DCTN3, AASS, GLP2R, GSG1L2, OPN3, CPB2, TNS1, RALYL, GREB1, ANKRD12, SH2D5,
SLC7A1, ANKS6, EPHX4, JMY, DMGDH, COLEC12, DMRT2, SMIM31, SDHB, PPEF2, DZIP1, PMCH, AAMP, TNKS, SCML2, APLP1, RIDA, SRBD1, NUP205, KLK11, EPN3, HOXB7, INPPL1, OVOL1, ADAP2,
FTSJ1, KRT85, C8G, FBXW5, FBXO7, CCDC33, CYP11B1, BEX2, ARSK, SKIC3, BSCL2, S100P, SMIM15, CFAP157, TTI2, AMDHD1, PLXNC1, APOB, OSGEPL1, PDIA5, ALG14, RHBDF2, ZNF668, CCDC8, HCFC1,
MTHFD2L, DUSP13A, DRD5, MTURN, TMEM263, PNKD, GPHRA, AKR7A3, AKR7L, ELMOD2, CAMK2B, HJURP, ART5, FGFR4, EIF4H, COPS8, POLR3G, RPS2, PDE6B, SCRT1, FAM178B, ARMCX2, NCOA6, PHF19, MID2,
TEX46, SUSD5, RASSF4, PPIAL4E, TMEM165, DUOX2, DUOXA2, TMEM132E, HSBP1, TAF1A, TNXB, SIDT2, CYP4V2, CTR9, SYNE3, VPS33A, MAP3K20, UBA5, RAD17, UQCRQ, KHK, HAAO, DLG1, GLS2, POC1B-GALNT4,
F2RL3, ZNF318, ARHGAP17, CSNK1A1L, CMTR1, VN1R2, TIPARP, DEK, ZNF74, CDRT15L2, CCDC28B, TAF7L, GBE1, FAHD2A, GK, SPRR2F, RSRC1, APOH, COXFA4, TRAPPC1, CNTROB, OR2M3, ATN1, CEACAM4, SLC9A7,
OR13C8, POU2F2, ARMC1, CDC34, PTPRCAP, OR8G1, ENTREP3, CRACR2A, ZNF766, DSCAM, ARB2A, B3GAT1, CLCN6, MTHFR, COA3, DCAF4L2, ATOSA, TBCK, PIGBOS1, NUFIP2, PRKN, MAX, PILRA, POLR3D, H2AZ1,
XAGE3, PARP8, SPOCK3, PPFIBP1, APOF, OR10J4, SERPINA1, SCG3, BPIFB6, PIK3C2A, DOK4, OSTM1, NR2E1, ZMYM1, PDSS1, WNT11, PGA4, PGA5, ANGPT4, PRIM1, HSD17B6, TP53BP1, METAP1, LILRB5, COASY,
IFI6, SLC38A6, TRMT5, GP9, LONRF3, SLC35B2, USP42, TIAL1, PHLDA2, ZNF202, ZFP36L1, BNIP2, BTNL8, OR10G8, CAMK2N1, TMEM178B, KANK3, PHF13, TMEM198, TRRAP, PLEKHA8, ALX3, NAB2, ABCB8, PCSK1N,
ALDH3B1, IQCF2, AKIRIN1, EPHB3, CSRNP2, GPRIN1, VPREB1, WDFY2, KIF20B, HEBP2, IL17B, DCAF8L1, MTBP, PIAS4, REXO5, SLC37A4, KCNIP2, GMPPB, SF3B6, ZNF25, CSF3, PRMT9, EMSY, SRP68, RCBTB1,
ALX1, NUMBL, CATSPERG, SPATA12, MEX3D, KHDC1, ZNF764, U2AF1, MGRN1, FAM76B, PIGH, SLC6A4, IL12A, NUDT16, GNRHR, ACVR2B, F8A1, EIF2S3, ZNF599, CT47B1, RND1, ADSS2, REL, HIC1, PJA2,
TNFSF18, SDK2, REELD1, KLHL34, ERLN, SIX4, CD1E, ASB9, USP28, SMIM44, ZFP37, KIAA2013, SRSF10, PRSS8, TCHH, RAET1G, IGSF23, GP6, CRB3, SHLD1, RAVER1, CRPPA, ZBTB48, NLRP8, RHOG,
GALR1, TARBP1, AP3B1, KCND2, GHDC, MS4A3, DNAJC24, RNF39, DCDC1, SLC7A4, ATIC, PAX1, FBXW2, RASSF3, H3-7, PADI2, ZBTB41, LMTK2, LUC7L3, PNMA3, MAPK1IP1L, HLA-DPA1, SLC4A1AP, NFAM1, TESK2,
DNLZ, ZNF830, SLC25A52, FBXO34, LENG1, ALCAM, OAZ1, JSRP1, ADAR, SLC16A2, ESCO2, ZFP30, BUB1B, HPDL, NOL12, PTBP1, PLXNA1, POU3F4, SMG9, PDIA6, DCUN1D3, ERI2, RNF168, SEPTIN2, PRLR,
UFL1, TMEM74B, SPATA20, IP6K1, ARPP19, MAPKAPK3, STX17, MTMR9, TMEM174, TMUB1, PDHA1, ACVR2A, OPLAH, HIVEP3, BOLA1, H2AC21, SPRR5, MINDY4, PSMA7, CAMTA1, TROAP, TMEM205, RAB3D, AMN1, BRDT,
ASB10, BTC, POLA1, KDM4D, AGAP2, ZDHHC5, CD248, TM9SF1, OPRD1, PADI1, RIC1, TRAPPC13, SHLD3, KIF2B, ZNF772, CCL18, FSTL4, NDUFAF3, PACSIN2, GNL3L, POTEM, POTEH, SPNS2, S100A6, CH25H,
USP22, TEKT1, ENDOD1, OSBPL1A, DAG1, TTLL6, UNC79, ATG4C, ZNF622, UTP18, GPR158, SETMAR, OR2L8, CASZ1, ZNHIT1, MOSMO, DKK2, MTCL2, IDH2, UBQLN2, NES, ARIH2, MCOLN3, DAZAP1, FLT3LG,
MYH3, NFRKB, AKNA, CCAR1, ISG20, TAGAP, SLC24A4, APH1A, PAG1, CFAP251, EPHA2, P3H1, SPINDOC, H2BC17, ADGRG1, PTPRS, LYN, METTL4, NDC80, CNOT2, GIT2, FAM53C, KRTAP19-3, ANKRD34C, SRP72,
SEC24A, TTYH1, UCMA, RAP2A, DHRS11, HTR2C, ACTRT1, CCDC13, ARRDC4, PANX2, LACTBL1, SLMAP, LMNB1, ST3GAL3, SELENOK, WDR33, TESMIN, RIT2, F8A2, OR10R2, ARFIP1, RBM23, CDH23, GOLGA8G, GOLGA6L10,
TMED3, CHIC2, TSKU, RNF149, PDE11A, ICA1, DROSHA, UBE2J1, SIGLEC14, SIGLEC5, WWP2, DMWD, AP5S1, HHAT, ZNF181, FAM236B, DCAF12, IFIT3, SLC35B3, P2RX6, PRC1, AP4B1, ZMIZ1, SPATA18, DUSP29,
COX5A, NXF2, KNOP1, ANKRD61, HNRNPCL4, TRIM61, NGLY1, PDZRN3, KRABD5, ZNF683, NEUROG1, PLEKHG4, NDRG3, ARHGAP8, ZZEF1, CYB5D2, HR, FFAR1, MYSM1, SGO1, PRRC2B, MPZL3, ARAP1, RESP18, C1QTNF5,
P2RY6, FNDC7, CLPTM1, ZSCAN10, NECTIN2, SOX7, SDSL, NUDT19, MOSPD1, SHLD2, XPNPEP1, ZFTRAF1, GINS1, ABHD12, PARD3B, SHOC1, GNB1, TBXAS1, TRIO, RSPH10B2, AWAT2, TWF1, NTHL1, ERLIN2, CREM,
CUL2, LHFPL1, NOL10, MTHFSD, MORN4, SPMIP1, S100A7, CETN1, SH2D2A, CCDC182, ZNF785, TBC1D19, GSTA1, A2M, OR10V1, CT47A7, CT47A4, CT47A3, CT47A2, CT47A1, CT47A9, CT47A8, CT47A6, CT47A5, CT47A12,
CT47A11, CT47A10, VPS35L, FICD, SMPDL3A, RIPK4, ASPM, INTS1, CNRIP1, ORMDL3, ABCA7, KPNA1, METTL8, FANCD2OS, ANHX, SLC31A2, LRG1, CYP11A1, CCDC134, SIGLEC8, ZBTB1, OSER1, EPB42, FYTTD1, ZBTB12,
DGCR8, LUZP4, MC1R, SLC39A13, HEATR5B, GPATCH11, CEP85, CSKMT, STK25, RHOF, SPATA25, MBD4, NPAS4, IPO5, PGA3, PCDH20, SQOR, CNOT6L, OR1I1, ZNF260, RNASE1, FAM184B, EBAG9, RPLP2, PPIP5K2,
GIN1, GTPBP3, ANO8, ASCC1, ARID1A, MC2R, KRTAP10-8, OSTF1, NMRK1, MRPL3, SLC2A4, MNMIP1, KCNQ3, EEFSEC, CTRL, RGS21, TNP1, ZNHIT2, KLHL40, HILPDA, CSNK1D, CIMIP2B, SYTL1, RTL3, CEP15

Link: https://ncbi.nlm.nih.gov/gene/148327
